Microphthalmia syndromic 3
Homo sapiens, Enrichr library Rare Diseases GeneRIF ARCHS4 Predictions

Set type: genes associated with a disease
Resource: https://www.ncbi.nlm.nih.gov/gene/about-generif

Genes (200):
NLRP4, SIN3B, ASPNAT, DAB2IP, HCFC1, TCOF1, NLGN2, SNTA1, ZC3H7B, LTBP3, ZNF840P, ACTL8, LLGL1, TBC1D16, PTMS, SCGB1C1, MYH10, REC114, MEPCE, ZNF358, SAMD4A, OBSL1, NLRP11, ADGRL1, CFAP58,
ARHGAP39, NEO1, SORBS1, PRRC2A, RCOR2, MT-ND3, TECTA, SELENON, CACHD1, ILF3, PLXNB1, SRRM2, TSPAN9, PTOV1, SNX25, ZBTB12, EBLN1, KPNA7, MEGF8, SMARCA4, DAG1, OOSP2, AGAP3, ABL1, PTTG1,
CBARP, ZNF219, ZAR1L, TOMM70, RP11-578F21.9, SMARCD1, STRN4, SALL2, ACCSL, RGMA, ZNF703, ERF, ZCCHC24, NLRP9, ATP2A2, TENT4A, SALL1, IQCK, TTYH3, TUBB8P7, SPDYC, LRP3, PRRC2B, SBF1, PROS1,
SOX10, WASF3, GEMIN5, MICAL3, ARHGEF25, MTSS2, CABP5, TRIM77, NACC2, SLC6A8, MDC1, HNRNPUL1, AGPAT1, RP1-253B10.1, SMO, EPHX1, PROSER1, TRRAP, SYNGAP1, CDK2, HERC2, FGFR1, CDC42BPB, CERS1, DDR1,
BTBD2, C11orf40, ZCCHC14, CD81, KHSRP, SAMD4B, KIAA1549L, SCGB1C2, MAPK4, WIZ, LRIG1, TUBB8B, UBA1, ANKS6, AP3D1, IQUB, VANGL2, TLE1, SF3A1, PPBPP2, TUBBP5, TSPAN18, PRR12, ATXN2L, NLRP13,
CROCC, PLCG1, CDK16, GSTA6P, ZNF777, EP400, PTBP1, PTPRS, TUBB8, EFS, BTG4, CDC14B, NFE2L1, CHERP, GPRC5B, TICRR, ZAR1, PGRMC1, SCAF1, TAOK2, CADM4, MLLT1, BOD1, DNMT1, NCKIPSD,
RP11-1180F24.1, ASAP1, MAP4, CSNK1E, AMOT, MTA1, OOEP, CMTM5, NCOR2, TRIM28, ENTREP1, FBXL19, GDF9, CIT, FAM81B, FOXC1, RBPMS2, METRN, TUBB7P, EFCAB7, DENND2B, WEE2, FAXDC2, TKTL1, SRCAP,
NT5DC2, TEAD2, UBL4A, RP11-93I21.2, TNPO2, GTF3C1, ATN1, SOX21, FBRSL1, SPINDOC, HS6ST3, CMTM4, FBXL7, CPXM2, SLC25A23, ARVCF, ARMC3, MAZ, MFN2, ENKUR, ARMC2, ACVR1B, BMP6, B4GALNT4, TMEM201
